Organism: Homo sapiens
Source: miEAA, GO Annotations indirect mature

microRNAs (28):
- hsa-miR-100-3p
- hsa-miR-1304-3p
- hsa-miR-144-3p
- hsa-miR-1909-3p
- hsa-miR-21-5p
- hsa-miR-216a-5p
- hsa-miR-218-5p
- hsa-miR-3185
- hsa-miR-4270
- hsa-miR-4441
- hsa-miR-4645-3p
- hsa-miR-4695-3p
- hsa-miR-4709-3p
- hsa-miR-4714-3p
- hsa-miR-4772-3p
- hsa-miR-496
- hsa-miR-548c-3p
- hsa-miR-6132
- hsa-miR-6511b-5p
- hsa-miR-660-3p
- hsa-miR-6722-3p
- hsa-miR-6736-3p
- hsa-miR-6754-5p
- hsa-miR-6787-3p
- hsa-miR-6811-5p
- hsa-miR-6836-5p
- hsa-miR-6890-3p
- hsa-miR-8077

microRNA set: chondroitin sulfate proteoglycan binding (GO:0035373)
